Organism: Homo sapiens
Source: HGNC gene groups

Members (3):
- VPS4A (vacuolar protein sorting 4 homolog A)
- VPS4B (vacuolar protein sorting 4 homolog B)
- VTA1 (vesicle trafficking 1)

Gene group: ESCRT-IV
Identifier: HGNC group 1120
Parent terms: subgroup of ESCRT complexes
